Organism: Xenopus laevis
Source: Gene Ontology annotations
Aspect: biological process
Evidence codes: IEA electronic annotation; ISS sequence or structural similarity

Genes annotated directly (2):
- fdx2.L (ferredoxin 1-like L homeolog): acts upstream of or within, ISS
- nfs1.L (NFS1 cysteine desulfurase L homeolog): acts upstream of or within, IEA

GO term: [2Fe-2S] cluster assembly
The incorporation of two iron atoms and two sulfur atoms into an iron-sulfur cluster.
Identifier: GO:0044571
Synonyms: 2Fe-2S cluster assembly
Parent terms: is a iron-sulfur cluster assembly
